RNF5 (Homo sapiens): relations recorded in MSigDB transcription factor motif sets

RNF5 has its expression controlled by ATF2; CREB1; E4F1; ELF1; HIF1A; HNF4A; HSF1; JUN; LEF1; MAZ; PITX2; RFX1; SP1; YY1.